Structure: dorsal bipolar neuron dbp
Species: Drosophila melanogaster
Database: Alliance of Genome Resources curated wild-type expression
Description: Bipolar dendrite neuron found in a larval dorsal sensory cluster. It emits two dendritic branches (Williams and Shepherd, 1999; Bodmer and Jan, 1987) and fasciculates with the intersegmental nerve (Campos-Ortega and Hartenstein, 1997). One of these cells is found in each of segments T2 to A6 (Heckman and Doe, 2022).
Identifier: FBbt:00052666
Synonyms: dbd
Parent terms: is a larval dorsal multidendritic neuron; is a bipolar dendrite neuron
Child terms with annotated genes: abdominal dorsal bipolar neuron dbp (8)

Genes expressed here (1):
- ChAT (Choline acetyltransferase): (larval stage, in situ reporter) PMID:18776741

Further genes annotated to more specific terms (8):
ct, dar1, gcm, nompC, nub, pdm2, RluA-1, robo1
